Organism: Homo sapiens
Source: Enrichr library lncHUB lncRNA Co-Expression
Set type: genes whose expression correlates most with the named gene across public RNA-seq samples
Resource: https://amp.pharm.mssm.edu/lnchub/

Genes (100):
MEIS3, GAS1, HTR2A, OR10A4, MPRIP, TAS2R10, TIPE3, LYSMD4, CNTNAP1, PKIG, XYLT1, MTUS2, IFFO1, HMCN2, DACT3, ATP2B4, FLCN, INAFM1, HOXA11, ASB2, POMGNT2, KCNA4, PLEKHO1, FRMD7, TGFB1I1,
C1orf216, GALNT17, MAMDC2, RUSC2, KANK2, PCP4, PDZRN3, FBXL7, HSD17B1, TPM2, PDLIM7, TAS2R9, SEL1L2, STX2, CACNA1C, PDE7B, FLNA, PDE2A, PDE1B, RSPO3, GJC1, ANO4, PGM5, EMILIN1, TAGLN,
TMEM240, MRGPRF, FGF7, SACS, JPH2, PLN, ADAM11, RAB23, MYL9, DCHS1, NFATC4, RAB9B, NR5A1, BAG2, TCF23, PDE1C, OR10A5, ITGB1BP2, JAZF1, SLIT2, GRIN2A, TMEM200B, KCNAB3, PRAMEF17, SH3BP5,
MAMSTR, ADAM33, SERTM2, CDK15, ZYX, OSR2, AP1M1, TAFA4, B3GLCT, LIX1L, RNF144A, FILIP1L, C8orf88, PCSK7, MCF2, LSM11, ACTA2, BNC2, TBXA2R, HOXD9, MERTK, PRKACA, LINGO2, SLC24A3, ANKRD20A4P

Gene list: LINC02296
